Therapeutic Target Database, literature-reported target

Drugs by highest clinical status
Investigative: Flavin-Adenine Dinucleotide (inhibitor); Nicotinamide-Adenine-Dinucleotide (inhibitor)

Function: Lipoamide dehydrogenase is a component of the glycine cleavage system as well as of the alpha-ketoacid dehydrogenase complexes.
Class: Sulfur donor oxidoreductase
Synonyms: Lipoamide dehydrogenase; LipDH; LPD; Glycine cleavage system L protein; Dihydrolipoamide dehydrogenase
Gene: Trypano LPD
Target: Trypanosoma Dihydrolipoamide dehydrogenase (Trypano LPD)
